microRNA set: SNX8
Species: Homo sapiens
Database: miEAA, miRTarBase mature

microRNAs (11):
- hsa-miR-1915-5p
- hsa-miR-107
- hsa-miR-4312
- hsa-miR-4714-5p
- hsa-miR-514a-5p
- hsa-miR-24-2-5p
- hsa-miR-4774-3p
- hsa-miR-518c-5p
- hsa-miR-24-1-5p
- hsa-miR-3664-5p
- hsa-miR-423-5p
